# ribosomal large subunit biogenesis

Organism: Gallus gallus
Source: Gene Ontology annotations
Aspect: biological process
Evidence codes: IBA biological aspect of ancestor; IEA electronic annotation; ISS sequence or structural similarity

A cellular process that results in the biosynthesis of constituent macromolecules, assembly, and arrangement of constituent parts of a large ribosomal subunit; includes transport to the sites of protein synthesis.

Genes annotated directly (3):
- PAK1IP1 (PAK1 interacting protein 1): involved in, IEA; ISS
- SDAD1 (SDA1 domain containing 1): involved in, IEA; IBA
- ZNF622 (zinc finger protein 622): involved in, IBA; IEA; ISS

Genes annotated directly: involved in, IEA (15):
- RPF2 (ribosome production factor 2 homolog)
- MALSU1 (mitochondrial assembly of ribosomal large subunit 1)
- RPL5 (ribosomal protein L5)
- NOP2 (NOP2 nucleolar protein)
- C23H1ORF109 (chromosome 23 open reading frame, human C1orf109)
- BOP1 (block of proliferation 1)
- NVL (nuclear VCP-like)
- CINP (cyclin dependent kinase 2 interacting protein)
- SPATA5L1 (spermatogenesis associated 5 like 1)
- EIF6 (eukaryotic translation initiation factor 6)
- TMA16 (translation machinery associated 16 homolog)
- GTF3A (general transcription factor IIIA)
- WDR12 (WD repeat domain 12)
- RPL7 (ribosomal protein L7)
- PES1 (pescadillo ribosomal biogenesis factor 1)

Genes annotated directly: involved in, IBA; IEA (4):
- SPATA5 (spermatogenesis associated 5)
- HEATR3 (HEAT repeat containing 3)
- RPL14 (ribosomal protein L14)
- RRS1 (ribosome biogenesis regulator homolog)

Genes annotated directly: involved in, IBA (7):
EBNA1BP2 MRTO4 NOC2L NOP16 NPM1 RSL24D1 SURF6

Further genes annotated to more specific terms (33):
FTSJ3 MTG1 DDX18 RPF1 GLTSCR2 DDX54 MTG2 NSA2 MDN1 RCC1L LOC107051197 LAS1L MRM2 DHX30 MRM3 NSUN4 GTPBP6 DDX28 NDUFAB1 BRIX1 DDX55 NSUN2 RPL7A FASTKD2 GTPBP10
MAK16 URB1 ZNHIT6 RBM34 NOL9 RPL35 RRP15 RPL37

Identifier: GO:0042273
Synonyms: ribosomal large subunit biogenesis and assembly
Parent terms: is a ribonucleoprotein complex biogenesis; part of ribosome biogenesis
Child terms with annotated genes: ribosomal large subunit assembly (24); maturation of LSU-rRNA (25)
